hypoxanthine phosphoribosyltransferase activity
Canis lupus familiaris, Gene Ontology annotations

Catalysis of the reaction: IMP + diphosphate = hypoxanthine + 5-phospho-alpha-D-ribose 1-diphosphate.

Identifier: GO:0004422
Parent terms: is a purine phosphoribosyltransferase activity
Aspect: molecular function
Evidence codes: IBA biological aspect of ancestor; IEA electronic annotation; ISS sequence or structural similarity

Genes annotated directly (3):
- A0A8I3NBQ2: enables, IEA; IBA
- PRTFDC1 (phosphoribosyl transferase domain containing 1): enables, IEA
- HPRT1 (hypoxanthine phosphoribosyltransferase 1): enables, IEA; ISS; IBA
